GO term: ATP-dependent H2AZ histone chaperone activity
Species: Candida parapsilosis CDC317
Database: Gene Ontology annotations
Description: A histone chaperone that mediates the exchange of histone H2A-H2B dimer and histone H2AZ-H2B dimers in a nucleosome, driven by ATP hydrolysis. Some chaperones insert H2AZ-H2B dimers and remove H2A-H2B, while others do the opposite.
Identifier: GO:0140849
Synonyms: ATP-dependent H2A.Z histone chaperone activity
Parent terms: is a ATP-dependent histone chaperone activity
Aspect: molecular function
Evidence codes: IEA electronic annotation

Genes annotated directly (2):
- CPAR2_602290 (uncharacterized protein): enables, IEA
- CPAR2_209650 (uncharacterized protein): enables, IEA
